# maternal placenta development

Organism: Bos taurus
Source: Gene Ontology annotations
Aspect: biological process
Evidence codes: IEA electronic annotation

Maternally driven process whose specific outcome is the progression of the placenta over time, from its formation to the mature structure. The placenta is an organ of metabolic interchange between fetus and mother, partly of embryonic origin and partly of maternal origin.

Genes annotated directly (1):
- TMED2 (transmembrane p24 trafficking protein 2): involved in, IEA

Further genes annotated to more specific terms (7):
CYP27B1, DCAF13, GHRL, PARP1, PARP2, PTN, TPPP3

Identifier: GO:0001893
Parent terms: is a developmental process involved in reproduction; is a maternal process involved in female pregnancy; is a animal gross anatomical part developmental process; part of placenta development
Child terms with annotated genes: decidualization (7)
